Organism: Mus musculus
Source: miEAA, miRPathDB GO Biological process mature

microRNAs (3):
mmu-miR-142a-5p, mmu-miR-186-5p, mmu-miR-3964

microRNA set: regulation of G protein-coupled receptor signaling pathway
